Gene set: embryonic development variant
Species: Caenorhabditis elegans
Database: WormEnrichr library Phenotype AutoRIF Predicted zscore
Set type: genes predicted for the term from their co-expression with genes already linked to it

Genes (200):
T26C12.3, AH9.3, coh-1, ZK484.3, hil-3, dnj-23, cyk-4, apc-11, elof-1, swsn-7, F48F7.6, ubc-16, aly-3, crn-1, hst-6, rpa-2, fbxc-51, B0285.3, snrp-3, F25H2.4, cdc-25.2, gei-4, rnp-2, ham-3, cdk-4,
ZK1053.4, efl-1, hlh-2, Y4C6B.1, elb-1, F22B5.10, T23C6.4, penr-1, atz-1, cyb-1, tipn-1, pabp-2, C36B1.14, C07D10.5, ccr-4, R11G1.7, tam-1, sam-4, sys-1, rsp-2, arrd-1, tba-1, ssna-1, cdt-1, rpb-7,
swsn-6, lgg-1, C06E1.1, C09E7.4, arf-1, K05C4.7, fox-1, bir-1, asd-1, bath-9, mrg-1, C41D11.9, mog-3, lin-53, cdl-1, E02D9.1, jmjd-2, cec-5, top-2, T09B4.5, F54D5.5, hel-1, top-1, pcn-1, rtfo-1,
F36D3.1, mbk-2, F31A3.5, tost-1, brc-1, bra-2, hmg-1.1, C02B10.4, lsd-1, ced-9, cec-8, rnp-4, C05D9.7, psf-3, hmg-1.2, C39B5.2, hmg-11, dpy-27, bub-3, T24B8.3, dscc-1, pbrm-1, sms-2, ubc-3, F12F6.1,
dpy-30, nova-1, hrpr-1, C35E7.5, EEED8.15, mag-1, lin-37, chdp-1, hrpa-1, lsm-1, erh-2, lsy-2, let-418, mig-14, rnp-3, sex-1, tsp-21, lin-54, lsy-22, skr-21, dpff-1, pola-1, K04G7.1, nrd-1, ceh-86,
rfc-3, gfl-1, eya-1, mcm-7, pig-1, tag-294, rsp-6, hcp-6, tres-1, T05H4.11, ssup-72, sorf-1, T23F2.5, T05H10.4, rpb-6, cfim-1, Y42H9AR.4, inx-3, C01G6.3, ceh-58, C04A11.2, unc-37, alg-2, rsp-4, F53H1.4,
R09F10.3, htz-1, taf-10, kle-2, bra-1, ani-1, cks-1, T23F11.4, baz-2, unc-84, F44F1.6, bud-31, nrde-3, pqn-21, ung-1, vps-72, F52D10.2, sdc-1, set-1, ska-1, snfc-5, attf-2, his-72, zen-4, lido-9,
cec-4, Y69A2AR.28, F33H2.3, swan-1, swsn-1, smo-1, jhdm-1, pen-2, ced-4, die-1, inx-2, snr-3, kbp-2, lin-65, cht-1, F33E2.5, mis-12, swsn-4, bet-2, cpf-2, citk-1, dhhc-1, Y82E9BR.17, nono-1, memb-1
